Organism: Mus musculus
Source: CellMarker 2.0
Tissue: Adrenal gland
Condition: normal

Marker genes (5):
- Chga (chromogranin A): experiment (PMID 34493726)
- Chgb (chromogranin B): experiment (PMID 34493726)
- Dbh (dopamine beta hydroxylase): experiment (PMID 34493726)
- Pnmt (phenylethanolamine-N-methyltransferase): experiment (PMID 34493726)
- Th (tyrosine hydroxylase): experiment (PMID 34493726)

Cell type: Adrenal medulla cell, Adrenal gland
Papers: Single-nuclei transcriptomes from human adrenal gland reveal distinct cellular identities of low and high-risk neuroblastoma tumors. Nature communications 2021 (PMID 34493726)
